Kinase: MAP4K5 (mitogen-activated protein kinase kinase kinase kinase 5)
Species: Homo sapiens
Database: KEA3, PhosD.All library
Content: substrates predicted by PhosD

Predicted substrates (142):
- TRAF2 (TNF receptor associated factor 2)
- MST1R (macrophage stimulating 1 receptor)
- MAP3K5 (mitogen-activated protein kinase kinase kinase 5)
- CHD3 (chromodomain helicase DNA binding protein 3)
- AXL (AXL receptor tyrosine kinase)
- WASL (WASP like actin nucleation promoting factor)
- ILK (integrin linked kinase)
- PRKACA (protein kinase cAMP-activated catalytic subunit alpha)
- CERT1 (ceramide transporter 1)
- NHLRC1 (NHL repeat containing E3 ubiquitin protein ligase 1)
- WNK1 (WNK lysine deficient protein kinase 1)
- NCK2 (NCK adaptor protein 2)
- PRKAR1B (protein kinase cAMP-dependent type I regulatory subunit beta)
- INSR (insulin receptor)
- GRB2 (growth factor receptor bound protein 2)
- MAP3K3 (mitogen-activated protein kinase kinase kinase 3)
- SLA (Src like adaptor)
- KCNH2 (potassium voltage-gated channel subfamily H member 2)
- ARHGEF11 (Rho guanine nucleotide exchange factor 11)
- MAP2K5 (mitogen-activated protein kinase kinase 5)
- SHC1 (SHC adaptor protein 1)
- NCK1 (NCK adaptor protein 1)
- BIRC2 (baculoviral IAP repeat containing 2)
- YES1 (YES proto-oncogene 1, Src family tyrosine kinase)
- RPS6KA1 (ribosomal protein S6 kinase A1)
- EPB41L3 (erythrocyte membrane protein band 4.1 like 3)
- AKT3 (AKT serine/threonine kinase 3)
- KIT (KIT proto-oncogene, receptor tyrosine kinase)
- ABL1 (ABL proto-oncogene 1, non-receptor tyrosine kinase)
- MYO7A (myosin VIIA)
- LCK (LCK proto-oncogene, Src family tyrosine kinase)
- DNAAF4 (dynein axonemal assembly factor 4)
- MTOR (mechanistic target of rapamycin kinase)
- XIAP (X-linked inhibitor of apoptosis)
- TNK2 (tyrosine kinase non receptor 2)
- NUAK1 (NUAK family kinase 1)
- RAF1 (Raf-1 proto-oncogene, serine/threonine kinase)
- PLCG1 (phospholipase C gamma 1)
- CTTN (cortactin)
- SRC (SRC proto-oncogene, non-receptor tyrosine kinase)
- MAP3K14 (mitogen-activated protein kinase kinase kinase 14)
- MTF2 (metal response element binding transcription factor 2)
- CDK18 (cyclin dependent kinase 18)
- DNMT3L (DNA methyltransferase 3 like)
- TEC (tec protein tyrosine kinase)
- SHANK2 (SH3 and multiple ankyrin repeat domains 2)
- DYRK1B (dual specificity tyrosine phosphorylation regulated kinase 1B)
- LRRK1 (leucine rich repeat kinase 1)
- ASAP2 (ArfGAP with SH3 domain, ankyrin repeat and PH domain 2)
- AURKA (aurora kinase A)
- CABYR (calcium binding tyrosine phosphorylation regulated)
- NRBP1 (nuclear receptor binding protein 1)
- MARK2 (microtubule affinity regulating kinase 2)
- STYK1 (STY kinase 1)
- CBLL1 (Cbl proto-oncogene like 1)
- PRKAR1A (protein kinase cAMP-dependent type I regulatory subunit alpha)
- CDK20 (cyclin dependent kinase 20)
- PJA2 (praja ring finger ubiquitin ligase 2)
- CDK2 (cyclin dependent kinase 2)
- SMYD2 (SET and MYND domain containing 2)
- DOK1 (docking protein 1)
- RASA1 (RAS p21 protein activator 1)
- WAS (WASP actin nucleation promoting factor)
- PRKCB (protein kinase C beta)
- FGR (FGR proto-oncogene, Src family tyrosine kinase)
- CSK (C-terminal Src kinase)
- DNM2 (dynamin 2)
- PIK3R1 (phosphoinositide-3-kinase regulatory subunit 1)
- CDK5 (cyclin dependent kinase 5)
- CHUK (component of inhibitor of nuclear factor kappa B kinase complex)
- MAP3K1 (mitogen-activated protein kinase kinase kinase 1)
- FGD1 (FYVE, RhoGEF and PH domain containing 1)
- EGFR (epidermal growth factor receptor)
- DOK2 (docking protein 2)
- TRAF6 (TNF receptor associated factor 6)
- PPID (peptidylprolyl isomerase D)
- DAB2IP (DAB2 interacting protein)
- TONSL (tonsoku like, DNA repair protein)
- SRMS (src-related kinase lacking C-terminal regulatory tyrosine and N-terminal myristylation sites)
- DYRK1A (dual specificity tyrosine phosphorylation regulated kinase 1A)
- PAK1 (p21 (RAC1) activated kinase 1)
- PRKCZ (protein kinase C zeta)
- PRKX (protein kinase cAMP-dependent X-linked catalytic subunit)
- USP49 (ubiquitin specific peptidase 49)
- AKT1 (AKT serine/threonine kinase 1)
- CDK4 (cyclin dependent kinase 4)
- PIM2 (Pim-2 proto-oncogene, serine/threonine kinase)
- SPTBN4 (spectrin beta, non-erythrocytic 4)
- FES (FES proto-oncogene, tyrosine kinase)
- MOS (MOS proto-oncogene, serine/threonine kinase)
- AKT2 (AKT serine/threonine kinase 2)
- GRB10 (growth factor receptor bound protein 10)
- MYLK (myosin light chain kinase)
- PTK2 (protein tyrosine kinase 2)
- OGT (O-linked N-acetylglucosamine (GlcNAc) transferase)
- PLEKHF2 (pleckstrin homology and FYVE domain containing 2)
- HDAC6 (histone deacetylase 6)
- PRKACB (protein kinase cAMP-activated catalytic subunit beta)
- LYN (LYN proto-oncogene, Src family tyrosine kinase)
- STUB1 (STIP1 homology and U-box containing protein 1)
- GSK3B (glycogen synthase kinase 3 beta)
- STK11 (serine/threonine kinase 11)
- MAP3K2 (mitogen-activated protein kinase kinase kinase 2)
- CRKL (CRK like proto-oncogene, adaptor protein)
- SH3PXD2A (SH3 and PX domains 2A)
- MAPK1 (mitogen-activated protein kinase 1)
- MAP3K11 (mitogen-activated protein kinase kinase kinase 11)
- SYK (spleen associated tyrosine kinase)
- UBR1 (ubiquitin protein ligase E3 component n-recognin 1)
- MET (MET proto-oncogene, receptor tyrosine kinase)
- BIRC3 (baculoviral IAP repeat containing 3)
- PRKAR2A (protein kinase cAMP-dependent type II regulatory subunit alpha)
- ERBB2 (erb-b2 receptor tyrosine kinase 2)
- MAP3K7 (mitogen-activated protein kinase kinase kinase 7)
- MCF2 (MCF.2 cell line derived transforming sequence)
- MAPK6 (mitogen-activated protein kinase 6)
- FYN (FYN proto-oncogene, Src family tyrosine kinase)
- SPTBN1 (spectrin beta, non-erythrocytic 1)
- ASAP1 (ArfGAP with SH3 domain, ankyrin repeat and PH domain 1)
- LRRK2 (leucine rich repeat kinase 2)
- FER (FER tyrosine kinase)
- PEX5 (peroxisomal biogenesis factor 5)
- CRK (CRK proto-oncogene, adaptor protein)
- CAT (catalase)
- TJP1 (tight junction protein 1)
- TGFBR1 (transforming growth factor beta receptor 1)
- ADAP1 (ArfGAP with dual PH domains 1)
- SGK1 (serum/glucocorticoid regulated kinase 1)
- SGK3 (serum/glucocorticoid regulated kinase family member 3)
- BCR (BCR activator of RhoGEF and GTPase)
- PRKCA (protein kinase C alpha)
- HCK (HCK proto-oncogene, Src family tyrosine kinase)
- RET (ret proto-oncogene)
- PRKDC (protein kinase, DNA-activated, catalytic subunit)
- PHKG2 (phosphorylase kinase catalytic subunit gamma 2)
- PHLPP1 (PH domain and leucine rich repeat protein phosphatase 1)
- DNM3 (dynamin 3)
- CD2AP (CD2 associated protein)
- PAK2 (p21 (RAC1) activated kinase 2)
- DNM1 (dynamin 1)
- ABL2 (ABL proto-oncogene 2, non-receptor tyrosine kinase)
- MPP1 (MAGUK p55 scaffold protein 1)
